Methyldopa ethyl hydrochloride
Homo sapiens, DSigDB

Evidence: approved drug, PubChem bioassay activity

Targets (3):
- ADRA2A (adrenoceptor alpha 2A)
- ADRA2C (adrenoceptor alpha 2C)
- ADRA2B (adrenoceptor alpha 2B)
